Gene set: abnormal b-1 b cell number
Species: Mus musculus (genes given as human orthologs)
Database: Harmonizome dataset MPO Gene-Phenotype Associations
Description: deviation from the normal count of the subset of B cells found predominantly in the peritoneum, pleural cavities, and spleen, and enriched for self-reactivity (Mammalian Phenotype Ontology, MP_0004976)
Link: http://www.informatics.jax.org/searches/Phat.cgi?id=MP:0004976
Set type: phenotype
Association: gene-phenotype associations from phenotyping studies of knockout mice
Measurement: association by various assays depending on phenotype

Genes (70):
- ARHGEF1 (Rho guanine nucleotide exchange factor 1)
- ARID3A (AT-rich interaction domain 3A)
- ATP11C (ATPase phospholipid transporting 11C (ATP11C blood group))
- AVPR1A (arginine vasopressin receptor 1A)
- BANK1 (B cell scaffold protein with ankyrin repeats 1)
- BCL10 (BCL10 immune signaling adaptor)
- BLNK (B cell linker)
- BST1 (bone marrow stromal cell antigen 1)
- BTK (Bruton tyrosine kinase)
- CARD11 (caspase recruitment domain family member 11)
- CCR6 (C-C motif chemokine receptor 6)
- CD19 (CD19 molecule)
- CD22 (CD22 molecule)
- CD72 (CD72 molecule)
- CD79A (CD79a molecule)
- CD79B (CD79b molecule)
- CD81 (CD81 molecule)
- CDH17 (cadherin 17)
- CR2 (complement C3d receptor 2)
- CYLD (CYLD lysine 63 deubiquitinase)
- DAPP1 (dual adaptor of phosphotyrosine and 3-phosphoinositides 1)
- DLL1 (delta like canonical Notch ligand 1)
- DOCK8 (dedicator of cytokinesis 8)
- EBF1 (EBF transcription factor 1)
- ETS1 (ETS proto-oncogene 1, transcription factor)
- FCMR (Fc mu receptor)
- FNIP1 (folliculin interacting protein 1)
- GIMAP1-GIMAP5 (GIMAP1-GIMAP5 readthrough)
- HAX1 (HCLS1 associated protein X-1)
- IGHM (immunoglobulin heavy constant mu)
- IGLL1 (immunoglobulin lambda like polypeptide 1)
- IKZF1 (IKAROS family zinc finger 1)
- IL5RA (interleukin 5 receptor subunit alpha)
- IL6ST (interleukin 6 cytokine family signal transducer)
- IL7R (interleukin 7 receptor)
- IRF8 (interferon regulatory factor 8)
- LILRB3 (leukocyte immunoglobulin like receptor B3)
- LNX1 (ligand of numb-protein X 1)
- LTA (lymphotoxin alpha)
- LYN (LYN proto-oncogene, Src family tyrosine kinase)
- MALT1 (MALT1 paracaspase)
- MIR150 (microRNA 150)
- MS4A1 (membrane spanning 4-domains A1)
- MYB (MYB proto-oncogene, transcription factor)
- NFKB2 (nuclear factor kappa B subunit 2)
- NFKBID (NFKB inhibitor delta)
- NOTCH2 (notch receptor 2)
- PAX5 (paired box 5)
- PDCD1 (programmed cell death 1)
- PFDN1 (prefoldin subunit 1)
- PIK3AP1 (phosphoinositide-3-kinase adaptor protein 1)
- PIK3CD (phosphatidylinositol-4,5-bisphosphate 3-kinase catalytic subunit delta)
- PLCL2 (phospholipase C like 2)
- POU2F2 (POU class 2 homeobox 2)
- PRKCB (protein kinase C beta)
- PTPN2 (protein tyrosine phosphatase non-receptor type 2)
- SAMSN1 (SAM domain, SH3 domain and nuclear localization signals 1)
- SEMA4D (semaphorin 4D)
- SFN (stratifin)
- SH2B2 (SH2B adaptor protein 2)
- SH3BP2 (SH3 domain binding protein 2)
- SIAE (sialic acid acetylesterase)
- SIGLEC10 (sialic acid binding Ig like lectin 10)
- SPI1 (Spi-1 proto-oncogene)
- SPNS2 (SPNS lysolipid transporter 2, sphingosine-1-phosphate)
- SPPL2A (signal peptide peptidase like 2A)
- THEMIS (thymocyte selection associated)
- TLR8 (toll like receptor 8)
- VAV1 (vav guanine nucleotide exchange factor 1)
- ZEB1 (zinc finger E-box binding homeobox 1)
